TG(18:3(9Z,12Z,15Z)/20:0/o-18:0)
Homo sapiens, Harmonizome dataset HMDB Metabolites of Enzymes

Link: http://www.hmdb.ca/metabolites/HMDB55182
Set type: metabolite
Association: protein-metabolite associations by manual literature curation
Measurement: association by literature curation

Genes (34):
APOA1 APOA4 APOA5 APOB APOC3 APOE CD36 CEL CES1 CETP CPT1A CPT1B CPT2 DGAT1 DGAT2 LIPA LIPC LIPE LIPF LIPG LPL MGLL MOGAT1 MOGAT2 MOGAT3
MTTP P4HB PLB1 PNLIP PNLIPRP1 PNLIPRP2 PNPLA3 PNPLA4 SLC27A1
